Organism: Homo sapiens
Source: Gene Ontology annotations
Aspect: cellular component
Evidence codes: EXP inferred from experiment; IBA biological aspect of ancestor; IC inferred by curator; IDA direct assay; IEA electronic annotation; IMP mutant phenotype; ISS sequence or structural similarity; NAS non-traceable author statement; TAS traceable author statement

Genes annotated directly (194):
- TICAM1: is active in, IDA PMID:18222170 | located in, TAS
- PLEKHM1: located in, EXP PMID:20943950; IEA
- COMMD9: located in, NAS PMID:34943955
- TPCN2: located in, IDA PMID:19620632
- TMBIM1: located in, IDA PMID:16607040; IEA
- NCF4 (neutrophil cytosolic factor 4): located in, IDA PMID:11684018; IEA
- VPS37D: located in, NAS PMID:32424346; TAS
- GPR62: located in, EXP PMID:28827538; IEA
- ATP6V1F (ATPase H+ transporting V1 subunit F): located in, NAS PMID:32001091
- VPS4A: located in, IMP PMID:18606141
- ARHGAP32: located in, EXP PMID:17663722; IEA
- ABCB6: located in, EXP PMID:25627919; IEA
- FCGRT: located in, EXP PMID:31104841; IEA
- WDR44: is active in, IDA PMID:32344433; IBA | located in, IEA
- TLR3: is active in, ISS PMID:37158982 | located in, TAS; IEA
- VPS37A: located in, NAS PMID:32424346; TAS
- TSG101: located in, NAS PMID:32424346; TAS
- WIPI1 (WD repeat domain, phosphoinositide interacting 1): located in, IDA PMID:15020712
- ABCC5: located in, EXP PMID:24836561; IEA
- COMMD6: located in, NAS PMID:34943955
- ARHGAP1: located in, IDA PMID:16380373
- SNX2: is active in, IBA | located in, IDA PMID:15673616
- SLC48A1: located in, IDA PMID:18418376; EXP PMID:23395172; IEA
- CD63: located in, IDA PMID:15229288; IDA PMID:22660413
- COMMD7: located in, NAS PMID:34943955
- ATP6V1D: located in, NAS PMID:32001091
- EGFR: located in, IDA PMID:22719997; TAS; IEA
- CTSD: located in, IDA PMID:17188016
- COMMD4: located in, NAS PMID:34943955
- VPS37C: located in, NAS PMID:32424346; TAS
- VPS26C: located in, NAS PMID:34943955
- LITAF: located in, EXP PMID:27927196; IEA
- CORO1C: located in, IDA PMID:30220460; IEA
- TAB2 (TGF-beta activated kinase 1 (MAP3K7) binding protein 2): located in, EXP PMID:24434549; TAS; IEA
- FFAR4: located in, EXP PMID:22282525; IDA PMID:22282525; IEA
- ATP6AP2: located in, NAS PMID:32001091; ISS; IEA
- COMMD2: located in, NAS PMID:34943955
- SLC9A6: located in, EXP PMID:11641397; EXP PMID:11940519; EXP PMID:35198730; IEA
- RAB7A: is active in, IDA PMID:19564404 | located in, IDA PMID:22431521; IMP PMID:26911690; IEA
- SORL1: located in, EXP PMID:21385844; EXP PMID:23333276; TAS; IEA
- TFRC: located in, IDA PMID:16380373; TAS
- RAB23: is active in, IBA | located in, ISS; IEA
- APPL1: is active in, IBA | located in, IDA PMID:15016378; TAS
- TOM1: located in, EXP PMID:14613930; EXP PMID:15047686; IDA PMID:23023224; EXP PMID:26320582; 2 more
- ACKR5: located in, EXP PMID:37554323; IEA
- SUN2: located in, EXP PMID:10818110; IEA
- ATP6AP1: is active in, IEA | located in, NAS PMID:32001091; TAS
- SCARB2: located in, TAS PMID:25202012
- ATP6V1A: located in, NAS PMID:32001091
- MYO1B: located in, IDA PMID:16219689
- PLEKHF1: located in, IC PMID:22115783
- TMEM175: located in, EXP PMID:26317472; IDA PMID:32228865; IEA
- TASL: located in, EXP PMID:32433612; IEA
- KIF13A: located in, IDA PMID:19841138; IEA
- VPS52: located in, EXP PMID:18367545; IEA
- MTMR4: is active in, IDA PMID:16787938; IDA PMID:20736309
- FZD7: located in, EXP PMID:27386966; IEA
- VPS28: located in, IDA PMID:11134028; NAS PMID:32424346; TAS
- RET: located in, IDA PMID:19823924; EXP PMID:23333276; IEA
- SCYL2: located in, EXP PMID:16914521; IEA
- SPHK1: located in, EXP PMID:24929359; IEA
- DENND10: located in, NAS PMID:34943955
- BECN1: located in, EXP PMID:23878393; IEA
- WDR91: located in, IDA PMID:26783301
- SLC26A9 (solute carrier family 26 member 9): is active in, IDA PMID:26801567
- VPS26B: located in, NAS PMID:30072228
- TPCN1: is active in, IBA | located in, IDA PMID:19620632; EXP PMID:20880839; IDA PMID:23063126; EXP PMID:25722412; 1 more
- MRC1: located in, IDA PMID:20035344; IEA
- SNX5: located in, IDA PMID:37322239
- TMEM45B (transmembrane protein 45B): located in, EXP PMID:35938871; IEA
- ARF6 (ARF GTPase 6): located in, EXP PMID:19948740; EXP PMID:20682791; EXP PMID:21951725; IEA
- LAMP2: located in, EXP PMID:17897319; IEA
- TICAM2: is active in, IDA PMID:28630139 | located in, TAS
- VPS26A: located in, IDA PMID:22431521; IDA PMID:27385586; NAS PMID:30072228; IEA
- AP1G2: located in, EXP PMID:16867982; IEA
- MICAL1: located in, IDA PMID:32344433; IEA
- RAB5A: located in, IDA PMID:15016378; IDA PMID:22431521; EXP PMID:23382462; TAS; 1 more
- CD1B: located in, EXP PMID:10899914; EXP PMID:14716313; IEA
- MVB12B: located in, NAS PMID:32424346; TAS
- SNX16: located in, IDA PMID:12813048
- VPS53: located in, EXP PMID:18367545; IEA
- LAMP1: located in, EXP PMID:16176980; ISS; IEA
- IGF2R: located in, IDA PMID:18817523; IEA
- VPS35: located in, IDA PMID:27385586; NAS PMID:30072228
- GPR61: located in, EXP PMID:28827538; IEA
- TYRP1: located in, IDA PMID:19841138
- WDR81: located in, IDA PMID:26783301; IDA PMID:27126989
- TLR8: located in, EXP PMID:25297876; TAS; IEA
- CLCN3: is active in, IBA | located in, ISS
- PI4K2A: located in, IDA PMID:35880319; IEA
- MVB12A: located in, NAS PMID:32424346; TAS
- UBE2D3: located in, EXP PMID:18508924; IEA
- CLCN4: is active in, IBA | located in, IDA PMID:28972156; TAS
- COMMD3: located in, NAS PMID:34943955
- CD1C: located in, EXP PMID:10890914; EXP PMID:3097645; IEA
- RAB8A: located in, IDA PMID:32344433; IEA
- CD1D: located in, EXP PMID:11927549; EXP PMID:9973405; IEA
- SLA2: located in, NAS PMID:11696592
- ANKFY1: is active in, IBA | located in, EXP PMID:10940552; TAS; ISS; IEA
- TBC1D5: is active in, IBA | located in, IDA PMID:20923837; IEA
- ATG16L1 (autophagy related 16 like 1): located in, EXP PMID:29317426; IEA
- RNASEK: located in, NAS PMID:32001091
- SLC11A1: is active in, IBA | located in, IEA
- VPS4B: located in, IDA PMID:16757520
- DNAJC13: is active in, IBA | located in, IDA PMID:24643499; IEA
- COMMD1 (copper metabolism domain containing 1): located in, EXP PMID:18940794; NAS PMID:34943955; IEA
- ECE1: located in, TAS PMID:18039931
- CPTP: located in, EXP PMID:23863933; IEA
- RNF144A: located in, EXP PMID:30171075; TAS; IEA
- TMEM165: located in, IDA PMID:23575229
- VPS37B: located in, IDA PMID:15218037; NAS PMID:32424346; TAS
- ATP6V0C: located in, NAS PMID:32001091; TAS
- THSD1: located in, EXP PMID:29069646; IEA
- FIG4: located in, NAS PMID:16954148; IDA PMID:17556371; IEA
- CCDC22 (CCC complex scaffolding subunit CCDC22): located in, NAS PMID:34943955
- VAC14: is active in, IBA | located in, NAS PMID:16954148; IDA PMID:17556371; IEA
- DCTN1: is active in, IDA PMID:19564404
- UBA1: colocalizes with, IDA PMID:1376922
- SNF8: located in, IDA PMID:16973552; IEA
- SLC6A4: located in, EXP PMID:16870614; IEA
- PMEPA1: located in, IDA PMID:20129061
- COMMD5: located in, NAS PMID:34943955
- UBAP1: located in, NAS PMID:32424346; TAS
- COMMD10: located in, NAS PMID:34943955
- SNX1: is active in, IBA | located in, EXP PMID:15498486; IDA PMID:15673616; EXP PMID:18088323; IDA PMID:22431521; 2 more
- GPR135: located in, EXP PMID:28827538; IEA
- RAB10: located in, EXP PMID:16641372; IDA PMID:32344433; IEA
- CD1A (CD1a molecule): located in, EXP PMID:11231314; IEA
- NDFIP1: located in, EXP PMID:20534535; IEA
- PIP5K1C: located in, IDA PMID:25588945
- ERBB2: located in, IDA PMID:16314522
- REP15: is active in, IBA | located in, IDA PMID:16195351
- NUMB: located in, EXP PMID:18657069; IEA
- APPL2: is active in, IBA | located in, IDA PMID:15016378; IDA PMID:21645192; IEA
- RAB15: is active in, IBA | located in, IDA PMID:16195351
- GGA1: located in, EXP PMID:15886016; TAS; IEA
- RNF167: located in, EXP PMID:24387786; IEA
- CHMP1B: located in, IDA PMID:25556234
- TMEM151A: located in, IDA PMID:39454747; IEA
- CHMP6: located in, IDA PMID:16973552; IEA
- OCA2: located in, IDA PMID:19116314
- CLCN5: is active in, IBA | located in, TAS; IEA
- ACAP2: is active in, IBA | located in, ISS; IEA
- EHD1: located in, TAS; ISS; IEA
- CCDC93: located in, NAS PMID:34943955
- TLR4: is active in, IDA PMID:18222170 | located in, TAS
- ITM2B: located in, EXP PMID:19748705; IEA
- ARHGAP26: located in, IDA PMID:32344433; IEA
- VPS35L: located in, NAS PMID:34943955
- RAB35 (RAB35, member RAS oncogene family): is active in, IBA | located in, ISS
- TCIRG1: located in, NAS PMID:32001091; TAS
- USP8 (ubiquitin specific peptidase 8): located in, EXP PMID:16520378; EXP PMID:17711858; IEA
- SNX3 (sorting nexin 3): located in, IDA PMID:15673616; TAS
- SPPL2B: located in, IDA PMID:15998642; IEA
- RAB8B: located in, IDA PMID:32344433; IEA
- TMEM150B: located in, EXP PMID:25929859; IEA
- ITCH: located in, EXP PMID:23146885; IEA
- RABEPK: located in, EXP PMID:14530284; IEA
- RFFL: located in, IDA PMID:18450452
- NDFIP2: located in, EXP PMID:18776082; IEA
- RILP: is active in, IDA PMID:19564404
- TRAF3: is active in, IDA PMID:18222170
- PLIN3: located in, EXP PMID:15545278; IEA
- ABHD17A: is active in, IBA | located in, IDA PMID:26701913; IEA
- OSBPL6: located in, EXP PMID:26941018; IEA
- GRB14: located in, EXP PMID:15210700; EXP PMID:19648926; IEA
- SLC46A2: located in, EXP PMID:28539433; IEA
- SORT1: located in, IDA PMID:18817523; IEA
- PIKFYVE: located in, EXP PMID:11706043; NAS PMID:16954148; IDA PMID:17556371; IEA
- AP3D1: is active in, IBA | located in, IDA PMID:16162817; IEA
- VPS41: located in, IDA PMID:21411634; EXP PMID:23322049; EXP PMID:25445562; TAS; 1 more
- RHOB: located in, IDA PMID:15226397; IDA PMID:19637314; TAS
- VPS13A (vacuolar protein sorting 13 homolog A): is active in, IBA | located in, IDA PMID:30709847; IEA
- COMMD8: located in, NAS PMID:34943955
- VPS25: located in, IDA PMID:16371348; IDA PMID:16973552; IEA
- TMEM108: is active in, IBA | located in, ISS; IEA
- ATP6V1H: located in, NAS PMID:32001091
- GGA3: located in, EXP PMID:15039775; TAS; IEA
- ARHGAP10: located in, IDA PMID:32344433; IEA
- SNX18: located in, EXP PMID:29437695; IEA
- FURIN: located in, EXP PMID:9412467; IEA
- PLEKHM2: is active in, IBA | located in, IDA PMID:18996344
- ATP6V0B: located in, NAS PMID:32001091; TAS
- ABCA2 (ATP binding cassette subfamily A member 2): located in, EXP PMID:11309290; EXP PMID:15093135; IDA PMID:15093135; IEA
- MFSD8: located in, IDA PMID:34910516; IEA
- LAMP5: located in, IDA PMID:21642595; IEA
- MARCHF2: located in, EXP PMID:23166351; IEA
- VPS29: located in, NAS PMID:30072228; NAS PMID:34943955; ISS; IEA
- ZDHHC11: located in, ISS
- PLD3 (phospholipase D family member 3): located in, EXP PMID:29368044; IEA
- RAB11A: located in, EXP PMID:32344433; IEA
- STEAP3: located in, TAS; ISS; IEA
- SLC30A2: located in, EXP PMID:19496757; IDA PMID:19496757; EXP PMID:25808614; IEA
- SNX17: located in, IDA PMID:23382219

Genes annotated directly: located in, TAS (63):
ADRB2, ANTXR1, ANTXR2, APH1A, APH1B, APOB, ATP6V0A1, ATP6V0A4, ATP6V0D1, ATP6V0D2, ATP6V0E1, ATP6V0E2, AXL, BACE1, CD14, CD209, CFTR, CLCN6, CLDN1, EHD3, FLT3, HAVCR1, INSR, IRAK1, IRAK2,
IRAK4, IRF7, ITGB1, LAMTOR2, LAMTOR3, LDLR, LY96, MAP3K7, MCOLN1, MERTK, MYD88, NCSTN, NOTCH1, PSENEN, RAP1A, RBSN, RHOD, RHOU, RIPK1, RPS27A, STEAP4, TAB1, TAB3, TF, TLR7,
TLR9, TRAF6, TYRO3, UBA52, UBB, UBC, VPS11, VPS16, VPS18, VPS33A, VPS33B, VPS39, WDR83

Genes annotated directly: located in, IEA (37):
HLA-DOA PRAF2 DTNBP1 SPG21 HLA-DQA1 STING1 CHMP1A LEPROT CC2D1B HLA-DPB1 HLA-DOB HLA-DQB2 PLEKHF2 LAPTM4B PARM1 CHMP5 CLEC16A HLA-DPA1 SNX10 AMN HLA-DQA2 HLA-DRB5 CD164 HLA-DQB1 GOLIM4
VTA1 HLA-DRB4 RAB11FIP3 CD68 SLC46A1 SNX25 TOM1L1 ZNRF2 GNPNAT1 SLC15A4 TM9SF2 DIO3

Genes annotated directly: located in, ISS; IEA (24):
SLC15A3, ZDHHC1, NSG2, SPNS2, ABCG4, SBF2, NSG1, RAB22A, NCDN, ANXA1, SLC30A4, STEAP1, RHOV, DCSTAMP, STX12, MTMR2, STEAP2, SLC9B2, NTRK2, GIMAP5, AQP4, HTR4, TMEM151B, ATP8A2

Genes annotated directly: located in, TAS; IEA (7):
- ATP6V0A2 (ATPase H+ transporting V0 subunit a2)
- EHD2 (EH domain containing 2)
- GGA2 (golgi associated, gamma adaptin ear containing, ARF binding protein 2)
- NTRK1 (neurotrophic receptor tyrosine kinase 1)
- RHOBTB1 (Rho related BTB domain containing 1)
- RHOBTB2 (Rho related BTB domain containing 2)
- VPS45 (vacuolar protein sorting 45 homolog)

Genes annotated directly: is active in, IBA (8):
- ACAP1 (ArfGAP with coiled-coil, ankyrin repeat and PH domains 1)
- ACAP3 (ArfGAP with coiled-coil, ankyrin repeat and PH domains 3)
- VPS13C (vacuolar protein sorting 13 homolog C)
- SLC66A2 (solute carrier family 66 member 2)
- SLC11A2 (solute carrier family 11 member 2)
- ABHD17C (abhydrolase domain containing 17C, depalmitoylase)
- VPS13D (vacuolar protein sorting 13 homolog D)
- ABHD17B (abhydrolase domain containing 17B, depalmitoylase)

Complexes and other annotated entities (18):
- ESCRT-I complex, VPS37A-MVB12B variant: located in, NAS PMID:32424346
- ESCRT-I complex, VPS37C-UBAP1 variant: located in, NAS PMID:32424346
- ESCRT-I complex, VPS37D-UBAP1 variant: located in, NAS PMID:32424346
- PtdIns(3,5)P2 regulatory complex: located in, NAS PMID:16954148
- Commander complex: located in, NAS PMID:34943955
- ESCRT-I complex, VPS37B-MVB12B variant: located in, NAS PMID:32424346
- Retromer complex, VPS26A variant: located in, NAS PMID:30072228
- ESCRT-I complex, VPS37C-MVB12B variant: located in, NAS PMID:32424346
- ESCRT-I complex, VPS37B-UBAP1 variant: located in, NAS PMID:32424346
- ESCRT-I complex, VPS37A-MVB12A variant: located in, NAS PMID:32424346
- Retromer complex, VPS26B variant: located in, NAS PMID:30072228
- ESCRT-I complex, VPS37A-UBAP1 variant: located in, NAS PMID:32424346
- ESCRT-I complex, VPS37B-MVB12A variant: located in, NAS PMID:32424346
- Vacuolar proton translocating ATPase complex, ATP6V0A3 variant: located in, NAS PMID:32001091
- SNX1-SNX5 sorting nexin complex: located in, IDA PMID:37322239
- ESCRT-I complex, VPS37D-MVB12B variant: located in, NAS PMID:32424346
- ESCRT-I complex, VPS37D-MVB12A variant: located in, NAS PMID:32424346
- ESCRT-I complex, VPS37C-MVB12A variant: located in, NAS PMID:32424346

Further genes annotated to more specific terms (295):
A0AAG2TVC3, ABCA3, ABCA5, ABCA7, ABCB11, ABHD6, ADAM30, AKAP5, ANP32E, ANXA2, ANXA6, ANXA8, AP2A1, AP2A2, AP2B1, AP2M1, AP2S1, AP5M1, AP5S1, APP, ARC, ARL8A, ARL8B, ATG9A, ATG9B,
ATP10B, ATP11B, ATP11C, ATP13A2, ATP13A3, ATP13A4, ATP13A5, ATP7A, ATP9A, B2M, BAIAP3, BOK, CAV1, CD207, CD274, CD300LG, CD8B, CDC50A, CDH1, CDIP1, CHMP2A, CHMP2B, CHMP3, CHMP4A, CHMP4B,
CHMP4BP1, CHMP4C, CHMP7, CLEC10A, CLIP3, CLN3, CLTA, CLTC, CLVS1, CLVS2, CMTM6, CX3CR1, CYB561A3, DAGLA, DIAPH3, DKK1, DOP1B, DTX3L, DYNC1LI1, DYSF, EEA1, EHD4, ELAPOR1, ENTREP1, EPHA4,
EPHA8, EPHB1, EPS15, FCGR1A, FCGR1BP, FCMR, FGD2, FZD5, GALNTL5, GPNMB, GPR65, GRIA1, GRIPAP1, HGS, HLA-A, HLA-B, HLA-C, HLA-DMA, HLA-DMB, HLA-DRA, HLA-DRB1, HLA-DRB3, HLA-E, HLA-F, HLA-G,
HLA-H, HPS6, HSD17B6, IFITM2, IFITM3, INPP4A, INPP5B, INPP5F, IRGM, KCNH1, KCNK6, KIAA0319, KIF16B, KIR2DL4, KREMEN2, LAMP3, LAMTOR1, LAMTOR4, LAMTOR5, LAPTM4A, LDLRAD4, LEPROTL1, LITAFD, LLGL1, LRP6,
LZTR1, MAPKAP1, MARCHF1, MARCHF3, MARCHF8, MCOLN2, MCOLN3, MICALL1, MITD1, MKLN1, MMD, MMGT1, MON2, MR1, MREG, MYOF, NAPEPLD, NDRG1, NEU3, NPC1, NUCLEOLIN, OCRL, OPTN, OR51E2, OSBPL10,
OSBPL11, OSBPL9, PACSIN2, PCSK9, PDIA3, PDLIM4, PI4K2B, PIP4P1, PIP4P2, PLA2G4B, PLA2G4E, PLD1, PLEKHB2, PLPP2, PMEL, PML, PPP1R21, PSEN1, PSEN2, RAB11B, RAB11FIP2, RAB11FIP4, RAB11FIP5, RAB12, RAB13,
RAB14, RAB17, RAB21, RAB27A, RAB27B, RAB31, RAB39A, RAB44, RAB4A, RAB4B, RAB5B, RAB5C, RAB7B, RABEP1, RABGEF1, RAC1, RAP2A, RAP2B, RAP2C, RCC2, RMC1, RNF13, RUFY1, SCAMP1, SCAMP2,
SCAMP3, SCAMP4, SCAMP5, SH3GL1, SH3GL3, SLC1A1, SLC26A7, SLC29A3, SLC30A10, SLC30A3, SLC31A1, SLC31A2, SLC35D3, SLC36A2, SLC38A9, SLC39A14, SLC39A4, SLC5A7, SLC9A3, SLC9A5, SLC9A7, SLC9A8, SLC9A9, SNX12, SNX13,
SNX14, SNX19, SNX20, SNX21, SNX27, SNX30, SNX4, SNX6, SNX7, SNX8, SORCS2, SPAAR, SPPL2A, STAM, STAM2, STARD3, STARD3NL, STOML1, STX11, STX6, STX7, SYNDIG1, SYT11, SYT5, TBC1D3,
TECPR1, TMEM106B, TMEM163, TMEM184A, TMEM207, TMEM50A, TMEM50B, TMEM59, TMEM63A, TMEM63B, TMEM72, TMEM9, TMEM9B, TSPAN15, UBAP1L, UBXN6, UEVLD, VAMP3, VAMP4, VAMP7, VAMP8, VOPP1, VPS13B, VPS36, VTI1B,
WASH2P, WASH3P, WASH4P, WASH6P, WASHC1, WASHC2A, WASHC2C, WASHC3, WASHC4, WASHC5, WLS, WNT3A, YIPF1, YIPF2, ZDHHC2, ZFYVE16, ZFYVE27, ZFYVE28, ZFYVE9, ZMPSTE24

GO term: endosome membrane
The lipid bilayer surrounding an endosome.
Identifier: GO:0010008
Synonyms: endosomal membrane
Parent terms: is a cytoplasmic vesicle membrane; is a bounding membrane of organelle; part of endosome
Child terms with annotated genes: ESCRT I complex (12); ESCRT II complex (3); ESCRT III complex (12); cytoplasmic side of endosome membrane (8); extrinsic component of endosome membrane (2); early endosome membrane (215); late endosome membrane (184); Vps55/Vps68 complex (4); endolysosome membrane (20); recycling endosome membrane (114); postsynaptic endosome membrane (9); presynaptic endosome membrane (2); macropinosome membrane (2)
